Organism: Rattus norvegicus
Source: Alliance of Genome Resources disease annotations
Evidence codes: IEA electronic annotation

Associated genes (1):
- Zmynd11 (zinc finger, MYND-type containing 11): implicated via orthology, IEA based on ZMYND11 (Hsa)

Disease: autosomal dominant intellectual developmental disorder 30
An autosomal dominant intellectual developmental disorder that has material basis in an autosomal dominant mutation of the ZMYND11 gene on chromosome 10p15.3.
Identifier: DOID:0070060
Synonyms: autosomal dominant intellectual developmental disorder-30 with speech delay and behavioral abnormalities; autosomal dominant intellectual disability 30; autosomal dominant mental retardation 30; autosomal dominant non-syndromic intellectual disability 30; MRD30; ZMYND11-related condition
Parent terms: is a autosomal dominant intellectual developmental disorder
